# phosphoenolpyruvate carboxykinase (GTP) activity

Organism: Rattus norvegicus
Source: Gene Ontology annotations
Aspect: molecular function
Evidence codes: EXP inferred from experiment; IBA biological aspect of ancestor; IDA direct assay; IEA electronic annotation; ISO sequence orthology

Catalysis of the reaction: GTP + oxaloacetate = GDP + phosphoenolpyruvate + CO2.

Genes annotated directly (2):
- Pck1 (phosphoenolpyruvate carboxykinase 1): enables, IDA PMID:16125296; IDA PMID:26322521; IDA PMID:26709450; EXP PMID:28345895; 7 more
- Pck2 (phosphoenolpyruvate carboxykinase 2 (mitochondrial)): enables, IDA PMID:6049928; IEA; ISO

Identifier: GO:0004613
Synonyms: phosphoenolpyruvate carboxylase (GTP)
Parent terms: is a phosphoenolpyruvate carboxykinase activity
